Gene set: outer portion of lateral ganglionic eminence
Species: Homo sapiens
Database: Harmonizome dataset Allen Brain Atlas Prenatal Human Brain Tissue Gene Expression Profiles
Set type: tissue
Association: gene-tissue associations by differential expression of gene across tissues
Measurement: gene expression by microarray

High expression (1644):
MIDN, CHIC2, STK39, PPP6R3, PYROXD2, EXOSC2, LOC100294033, PSMB2, PPP2R5C, RBL1, MIS18A, FMO5, SRSF1, KRT39, H2AB2, ZNF212, ISY1, FDX1, AMMECR1, NCAPG2, MOCOS, MRPL51, C6orf47, OR10W1, CDC14B,
CEP192, RBM17, RWDD3, VAX1, CINP, CAPN6, DARS2, SNRPA1, BUD13, DNAJC9, ARF6, CDK6, USP9Y, ESYT1, GSX2, FXYD3, PASK, POGLUT3, LOC100132319, BRD7P3, SKA2, POLQ, SALL3, MMRN1, CENPI,
GPBP1L1, PHTF1, AMBN, DLEU1, SHOX, MRPL37, SZRD1, TGM5, HAT1, SEC22A, MED1, BTNL8, ORC6, RRM1, PTH2R, NGLY1, H2BC21, ZNF225, RFC3, HJURP, DDX18, KMT5C, H3Y1, CBR3, SOX8,
CEP43, SERPINA1, ZNF544, ANKHD1, FANCD2, FAM114A2, LYPD2, NEDD4L, WNT7A, ISCU, EXOSC9, PGLYRP4, CLDN25, HMGB1P16, ABCB7, TARDBP, GTPBP6, LINC00977, ZNF287, PLEKHA8, SGO1, DBF4B, KNSTRN, FZD5, SETSIP,
DLX1, BCCIP, DTX3L, PTCH1, ZNF788P, MRPL22, RDX, MAGEA8, SHCBP1, RNASEH2B, ZW10, PARPBP, SEPTIN4, H2AZ2, BRD7, LSM14A, FIRRM, ZNF397, SLC9A4, DENND4C, SNORD14E, ALG11, RGN, ILF2, CCDC61,
TPSG1, ELMOD2, ANO6, RUMY4, ETFDH, RPRD2, PNRC2, RAB27A, NCCRP1, RPE65, STRN3, CYP4F11, XPA, TTK, METTL4, CLGN, MORC4, SYTL4, SAR1A, SETD5, UFSP2, HELT, DBF4, HMGB3P30, KIAA1328,
LIPN, SMIM10, PRR11, CIP2A, TSC22D2, CDC7, ARHGEF10L, HMGB3P1, MCM8, RHPN2, DDX60, TREH, EEF1AKMT2, KIF14, E2F8, ALKBH1, VPS52, GPSM2, STIL, APBB2, TIAL1, SH3YL1, DUSP11, CCDC15, ERH,
PID1, ACSM3, PLEKHG3, GDF5, CHIC1, CENPC, CLCC1, C5orf34, DLX2, RFC4, NAALADL1, TNRC6B, SLC4A2, TUBGCP3, CDKN2A, FBP2, C19orf18, DDB1, TC2N, CEP350, CROT, HMGB3P24, SULT2B1, KIF20B, SERPINA6,
CBX5, RBM41, HMGB1P1, LIN52, ZNF230, OR8H3, PGGT1B, TFRC, CDH2, OR52H1, KANSL3, STK17B, SYCE2, AFG3L1P, GUCY1B2, LOC728819, CHTF8, CDKN2C, PAIP2, MYO3A, SEC11A, TYMSOS, TRIM4, MTCL1, WDR53,
CCNF, MYO1B, NGDN, GABPB1, BKGD, RACGAP1, SKA1, RMDN3, LCOR, SMC3, PAFAH2, TDP1, PPP4R1, PRSS48, HPS5, CACNG6, TROAP, TMEM253, SGK3, NEIL3, ERI2, COPZ1, DDX11, ALG14, TMEM18,
ALKBH3, EPM2A, THOC2, NTN4, IFI44, WBP4, TXNRD3, ATPAF1, CNBP, IGF2-AS, SOX2-OT, FBLN5, TEX19, ZSCAN32, VWDE, LOC728533, ASCL1, GALP, ARX, MIR1915HG, RCOR3, DNAI1, CDC14C, CKS1B, NUCKS1,
SETP10, CARD8, GLCCI1, CEP76, H4C8, GLIPR2, AS3MT, FAM111B, CENPN, DDX19A, ZNF524, ZNF197, NUAK2, BUB1B, HSPA13, RTKN2, TMEM230, PFN2, ABHD15, KRABD5, ZC3H12C, SWI5, UNC50, TCF19, CPSF7,
OR12D3, BRCA1, EXOSC3, RAB8A, DLX5, SGCE, PCNX4, MCL1, PAN3, RIGI, BLM, SEPSECS, DRC8, CYP27C1, FCN1, UBE2T, CHD1L, LYSET, SUV39H1, CD164L2, MASTL, MKI67, STAG1, LRR1, LINC01096,
PRC1, ATPSCKMT, IFNAR1, PCBD2, SPDL1, ZNF514, EPC1, CEP135, LIMD1, FSTL1, ZNF606, OVCH2, DCBLD2, COL1A2, MRPL45P2, MIX23, CBR4, WFDC21P, TTF2, SENP2, LRP11, MKLN1, ALOXE3, MND1, MED23,
LIM2, SDHC, KIF24, RNFT2, CNOT1, OSGEP, RMI2, HMGB3P27, DMXL1, FOXM1, FANCG, DHRS4, PPM1B, ATG4C, HIF1AN, CHRAC1, H4C4, SGO2, CENPU, DXO, IKBIP, DNA2, WWC3, POLE2, KNTC1,
BPNT1, CDK2, NFATC3, NMU, ING1, GTF3C4, SNX5, BEST3, MXD3, MRS2, NUP133, TAS2R45, FLNA, DSN1, LY6S-AS1, ZNF639, MED14, ACAD11, ZNF773, ZHX2, MNAT1, RNF13, LOC401052, NRARP, TMA16,
PANK2, NIPAL4, HSPA2, FBXO17, XRCC2, HMGB3P6, UNQ6494, CUTC, NUP98, MAGOH, HAUS8, LRRC17, CFAP161, SCYL3, SRRM1, ARAP2, MGARP, RFWD3, MID1IP1, MOSPD2, LOC646127, FGF14-AS2, OARD1, DHFR2, RAD51AP1,
FBXO43, SPDYE2, PAX9, SF3B1, LOC440180, PCNP, KRTAP8-1, DNAJA1, TP53BP2, LIMS2, SAAL1, TRIM59, PARP1, ZNF232, CKS1BP6, LOC646903, SALL1, FANCI, ALDH7A1, PMAIP1, ING3, SKA3, ZZZ3, ATP11B, VIT,
KRTAP10-11, LSM3, PFN4, LOC401777, SMC4, SP1, CNOT7, DLL1, GTF2E1, APOLD1, TMEM220, NOG, DOLPP1, PCYT1B, KLK9, CDC25B, ENAH, RPP14, SOX1, NDC1, MAT2A, BUB1, RASA4CP, CEP70, WDHD1,
ZNF835, CDK1, PEX26, ASF1B, NEMP1, FLJ37035, POLA1, FBXO5, B4GALT4, CARD16, CCNA2, SPEN-AS1, PRTG, NCAPH, CNOT6, ARHGAP19, RIMKLA, MITD1, LINC00574, SPMIP2, TRERF1, TAF5, UHRF2, EEF1AKMT3, TIPIN,
TMUB1, MSI2, ZNF816, SLFN11, ADGRA3, CLDN19, PHKB, DMC1, PATL1, FMO4, ASAP1, C11orf96, PLAAT2, RAB38, SKIDA1, SPOUT1, WDR62, RECQL4, METTL25B, CDCA3, SEM1, NKPD1, POM121L12, OXNAD1, CDC26,
MACROH2A1, KYAT3, AKT2, CKLF, GTF2H2B, RRS1, GPT2, CPAP, KCTD20, DPEP1, ST8SIA5, ASRGL1, DENND5A, MRPS18A, MRPL33, CCNB1, KIF11, PDSS1, H1-0, CPS1, SAPCD2, PITX1, LMNB2, KMT5A, ZNF530,
NR1D2, MAGOHB, BCL2L13, CCDC34, RBMXL1, MDC1, AURKA, DLX6-AS1, TUG1, RAD51B, H3C2, CASQ1, CHCHD3, CEP55, ZNF93, IPPK, CBARP, MTBP, ZMYM1, MEIS1, LNPEP, ECHDC2, FOXO4, PIK3R4, FUNDC1,
SCCPDH, HPD, CENPF, ZBTB42, DEPDC1, KPNA2, PIGF, SNRNP200, NSUN3, BCL2L14, ARAP3, MELK, CHEK2, CISD2, LINC01559, G3BP1, C12orf60, USP27X-DT, CLDN9, KCNH7, PROM1, CEP83-DT, IFT80, SIX3, CATSPERB,
ZNF516, NXF5, NEK2, ZNF559, MDP1, RPA3, HACE1, CHTOP, TRMT11, IGSF11, SFXN1, NBPF22P, CTSG, AQP3, SUV39H2, LOC644083, C9orf153, STK24, HASPIN, TMEM237, LBR, HNRNPD, CD247, MED20, JPT2,
SOX6, SNHG10, EXO1, H2AZ1, PCOTH, MIA2, NAGA, RIMOC1, KLHL27, CYP20A1, TPD52L2, DHRS4L1, E2F7, MMS22L, XPO4, HOXC6, ZNF334, UTP6, CRACR2B, TMEM123, IARS2, CDKN3, FANCA, RAB3GAP1, ZNF79,
PLGRKT, WWTR1, CCNP, CHEK2P2, IFT25, DYNLL2, SRSF10, QKI, AURKB, LMAN1, METTL22, ZNF451, SLC12A4, NUF2, HSP90B1, PCDHGB4, BIRC2, VSIG10, KMO, METTL21A, FAM25C, CAPN2, MAT2B, MCCC2, NADK,
DDIAS, CATSPER3, GLI2, EME1, POPDC1, ZNF792, ATE1, CHEK1, KNL1, RCC2, DTL, GEN1, AMH, SULT1C4, ENO4, MIS18BP1, PDE8A, THOC3, CNTRL, LIG1, URM1, TRAF3IP2-AS1, VEPH1, LOC643387, METTL23,
FBH1, RAD18, FUBP1, BORA, TREX1, SCARA3, E2F2, MED4, SEPTIN11, AUNIP, BAG5, H1-5, LSM5, HEXA, GAD2, FAM47C, FBXL3, TNS1, BAG2, MORN2, CEP83, LTBP3, ZC3HC1, RBBP8, SACK1D,
RAB42, OR2A14, DLX6, ARHGEF39, PLOD3, TMSB4XP8, ADORA2B, TRMO, SEPTIN10, DHFR, GALK2, WDR35, WDR19, TAF1A, CARD17P, LOC728637, RHO, ABCC6, SLC7A11, OR7G1, CDC25C, MCM10, C5, FIGNL1, CHD6,
RPEL1, NOX4, PCCB, LOC730101, UBE2L3, CA2, SKIL, SLC6A19, SREBF1, DEPDC1B, MAD2L1, BLOC1S5, EIF2AK3, PLK1, DESI2, CTAGE10P, KIF4A, LIX1, LZTFL1, KCNG3, OR8B8, KIFBP, SMC5, PIF1, PRIM1,
H4C13, FANCC, CEMIP2, ZNF274, OR1D5, SYNRG, FOXN1, HSPE1P7, RCN1, ATP6AP1L, ITPRID1, ATP1A1-AS1, CCDC28A, TRIP13, CLIC4, EAPP, COL9A1, FEN1, SPC25, EPHA4, ZNF460, MTMR1, LCTL, KLHL23, GP1BA,
ABCA4, CDCA2, TEX30, NDC80, GORAB, MRPS14, ATAD5, SEMA5A, ZNF839, SELENOT, LRRC9, FAM120C, TYMS, SYVN1, RNF222, CBX8, DHRS3, PBK, ERG, RAD51C, DNAJB1, APRG1, CDK17, GOLGB1, CKAP2,
MGC72080, LOC439933, ANKHD1-EIF4EBP3, QPRT, BMP10, GPATCH8, SLC6A3, MTFR2, DCDC1, BAK1, LOC401913, MRPL58, ADRA2B, ZNF432, THG1L, NAPEPLD, ZBTB40, PRELID3B, MSRB2, EVC2, UGT2B10, MYBL2, PARL, GINS4, CDCA4,
WFDC13, SPAG5, OPLAH, IGF2BP1, ZNF83, AASS, TFAMP1, RAB40A, DET1, ABCC5, GLB1L, UGT2B17, ACTRT1, EYA4, NEXN, DDX27, TIMM10, MCM4, PARG, METTL14, TAPBP, SH3BP4, PRPF38A, HMGB3, MSI1,
TFPI2, FRG1BP, LRRC52, H2AC4, ZNF614, RRM2, MTRF1, LOC441455, ATAD2, ABCA1, APOBEC3B, ZNF146, KRT8P41, OR7E24, HGD, HES5, MYLK3, GPC4, STK38, JRK, HAUS1, KIF23, IFT38, RTRAF, MGME1,
LOC149351, P2RX1, KRTAP12-2, LOC100289060, YEATS4, PDCD6, HELLS, SNRPC, ACOT6, GINS1, VHL, TCEA1, HSDL2, SEPHS1P4, ZNF695, PSMC2, P4HA1, MCM7, CYP4V2, EMC9, CASP2, KDM3B, CDC42EP4, TMEM45A, FGF17,
CABCOCO1, PLS3, IST1, HMBOX1, ECT2, OR2AG2, HMGN1, LGR4, EPB41L4A-AS2, CCDC13, TMEM107, DLEU2, CEP57L1, DOT1L, GMNN, KRABD1, ZNF114, MYCBP, CNPY4, SMN2, NUMA1, ASH2L, LOC644563, TRA2B, FGFR2,
KIFC1, RAN, CIAO1, ERI1, LIPG, MTFR1, TEKT1, DEPDC4, DDB2, MMP19, TIMM21, RIF1, PLK4, POC1A, NVL, NR2E1, ZFYVE16, INTS2, CCDC40, ELOVL5, ASPM, INIP, NSUN5, S100PBP, FAR1,
HMGN3, E2F6, PRPS1L1, DHX32, IMPA2, NCAPD3, ZNF384, TIMELESS, AKAP8, FGD3, OIP5, CENPE, RBM27, FAM225B, HMX1, PSMA4, ZNF564, DIAPH3, BIRC5, SEPTIN14, TAFAZZIN, ZIK1, TRIM42, OSTCP2, LOC100289290,
LOC100131482, S1PR3, PRORP, RABL3, NSMCE4A, DDX50, DNAJC1, PRKDC, ALOX12, FSIP2, SPMIP6, EFCAB11, AGA, FEZF1, UBXN10, SLC20A1, LOC284648, LOC100131943, STMP1, PCNA, CWC25, TRDMT1, SFT2D2, C18orf54, CARNS1,
MOB1A, SLC43A3, CDC23, PTCD3, LOC100288788, FIGLA, HSPA4, SGPL1, CASP1, CBX2, GPRC5B, NUP35, FOLR1, UBXN2A, KBTBD12, GTF3C6, ZNF570, GLTP, SAPCD1, RPP25L, SLC25A51, C8orf88, ANKFY1, SLC39A2, ST13P4,
ERLIN1, CDC45, OR7E156P, CTNNAL1, ZNF322, FBXO34, CLDN4, RIT1, NUDT5, HIBCH, ITGB3BP, TJP2, DEK, KIRREL2, DTYMK, MCM3, RARRES2, ADGRV1, AGO3, DNAJB6, DZIP1L, TSEN15, FLJ21408, ETNK1, RPS9,
POP4, RNF146, CHD1, EFCAB3, BST1, SUMO4, PABPN1, TMEM39A, PKD2, ANAPC11, CDC6, MOB3B, ASAP1-IT1, H4C2, MBNL3, ELL3, ICMT, RBM26, SLC16A1, TCEAL9, HDAC1, MTM1, NOTCH4, EED, ZSCAN18,
DYNC1I2P1, AIF1L, STARD9, CENPA, NUP205, KRTAP20-1, HUS1, LOC100132356, PLAAT1, SMU1, SMARCA5, POLA2, ABCD4, PIGG, CD99P1, SYF2, ATP11C, LNPK, PPP2R2A, NDE1, CIMIP1, INTS8, ST13P1, HPDL, HS2ST1,
ESPL1, H4C1, ALMS1, ZNF638, GAS2L3, ACTL6A, TMPRSS11E, GZMA, FAM171B, OR2Z1, KIF7, INTS14, TMTC3, ZNF830, MSH5, ZKSCAN4, CA13, PAICS, POF1B, ROCK2, PPP1R13L, HNRNPF, ZNF578, MBD2, HIBADH,
DCLRE1A, ESCO2, PRKD1, GNG10, OR7E36P, E2F1, CDCA8, POLD3, KDELR3, FADS1, TLE1, NCAPD2, HOOK3, NUP155, GPC1, PRPF38B, RPN1, FAM227B, RNF151, STAP1, PRMT3, FLNC, GEM, KLF5, DPH6,
ZNF28, TMED2, NXF2, RNF26, F5, ASZ1, NUP62CL, NWD1, PRPF3, H2BC18, USP30, AGL, DONSON, LRRC23, UNC119B, CLP1, RPL39L, PPWD1, TOP2A, METTL25, SMC6, LMF2, ADK, KIF2C, ZWINT,
ZNF219, SPTA1, CCDC142, SMAD5-AS1, KAT7, LRRC34, OAZ2, HDHD5-AS1, METTL15, RBM12, KCTD9P6, TOMM6, GGTLC2, NASP, ABL1, TRAM2, ALYREF, CPSF6, ZGRF1, TMEM170A, UMOD, ARSD, IQGAP3, PUDP, PHF7,
IL21R, H3C7, MRPS9, MSH6, NPHP3, SMARCE1, NAA50, PHC3, KIF18A, ZNF625, CD69, ADAM17, CCT8, VEGFA, TJP1, CASKIN2, TADA1, RIBC1, MPHOSPH9, SACS, CYREN, DLGAP5, PDCL, NYNRIN, TPX2,
GJB3, WEE1, DYNLT5, OGFR, NUS1, BNIPL, KRTAP6-1, SUDS3, TTC31, TRIOBP, GTSE1, PLAC1, CERS2, MTAP, NRF1, AJUBA, OR52E2, SLC15A4, RBBP9, MRPL11, AFF1, USP34, TRAF2, LRGUK, CDCA7,
GON7, POFUT3, TEAD3, TTC23, PRKD3, SCNN1B, SOX21, PEX13, DERL2, TJAP1, DUT, PPP1R36, PAGR1, TMEM167A, MBTPS2, TSN, PIN4, MRE11, PRKAG1, DCDC2, AK4, H3C8, TEX15, ANP32E, ARHGEF19,
NAT9, TASP1, ANLN, ZCCHC9, WLS, VCPKMT, MRPL57, MNS1, GP9, FGFR1OP2, VAMP3, MEIS2, RSAD2, ZNF572, ZNF674, H1-1, PIMREG, ZNF705A, BMP2K, ETFA, EXOSC8, N4BP1, ABI2, HMGN2, RNF130,
UHRF1, ATL3, KCNA6, METAP1D, A2ML1, MCM6, RFC5, DKC1, UBE2CP4, PHYKPL, KIF15, LINC03122, TMEM143, HOMEZ, H2AC11, POLDIP3, ZNF321P, ZNF662, ENY2, TUBD1, EPG5, HSD17B3, RBMXL3, SP3, ZNF568,
RNASEH2A, PRSS8, LRRC8E, DNAH11, HMGB2, ZNF136, RDM1, NUP214, PCDHGB6, SMIM3, RPE, KIF20A, SLC2A4, CDO1, KCTD9, ARHGEF15, ANXA2P1, SLC9A3-OT1, DNAJC10, ARK2N, CREBZF, ISCA2, AR, ITIH3, HMGB1,
LIPT2, USP8, HIF3A, ZDHHC6, ORC1, CCNL1, SPHK2, MYCNOS, MRPL17, MTARC1, RAD21, ULBP1, MMP15, NUDT13, HBP1, UBIAD1, FPGT, PROSER1, CDT1, ETS1, SMURF2, TM2D2, CDK5RAP2, FAN1, GALC,
PCGF6, DST, ITPKA, IMMT, MUC1, SPRTN, OR4A47, ARL13B, LOC220077, PHF8, CIMIP5, KRTAP11-1, HAPSTR1, ABCB11, OR10V1, SLC40A1, CDKN2B, GLYATL2, OR7E5P, DAD1, ZNF256, COL22A1, ZNF623, HILPDA, KCNK7,
PSRC1, LOC644852, TMEM185B, THRAP3, PTPN21, AGBL1, NUP37, FAM117A, ZNF224, MTMR12, NBR1, BCHE, NEDD1, SNORD22, RBBP7, ZNF267, TMBIM6, TEDC2, H2AC13, CEP112, POU3F4, ZFP36L2, BTN3A2, TBX19, IMMP1L,
CKAP2L, TSPAN32, FUT8, CYB561D1, HMGN2P15, CIMIP2B, SDHAF3, NUP210, HMGB3P22, PCNT, URB2, RHBDD1, CENPW, CREB5, OCSTAMP, ZNF471, TCTN2, GK3, C2orf68, TP53TG1, GOSR1, APPBP2, RCE1, TYW1B, RNF114,
SUGCT, SPRING1, NUDCD2, USO1, IL24, ASB1, ZNF518B, NEK6, GINS3, E2F4, TEAD2, NUP160, NAA40, AK2, H3C4, TSFM, ASXL2, SIN3A, PHACTR4, PLAUR, PELP1, H1-8, SFMBT1, CHPF, USF3,
UBE2S, COPS6, ZNF44, CCDC25, USP40, MRPL9, SLC25A5, ATL2, ZNF181, HMMR, BOD1, SCT, ZNF619, PTTG3P, RAD17, PSIP1, RRP7BP, UCN2, MFNG, HADH, SBNO2, C9orf72, ZNF227, ZSCAN5A, ZC3H11D,
MYBL1, SNRPG, DCLRE1C, FAM217A, SUSD1, ZBTB20, HAUS3, UBE2R2, CCNE2, PLEKHO2, KRTAP1-4, ACBD7, HOXC4, BMP6, AIFM3, TMEM218, CDC20, PIGN, TMEM116, RXRA, HMSD, RAD54B, MBD6, ADIPOQ, PHF13,
ZNF449, MICU2, NMD3, MCFD2, LRRC69, PTHLH, CDC25A, NKAP, TRIM56, ANXA1, ZNF367, MGAT2, ISL1, DCPS, GJA1, PDGFD, RCOR1, LINC00174, LOC90834, STAG2, PRPF39, OPN1LW, FAAP24, FREM3, EGR2,
NKX2-6, EXT2, PPP1R35, WARS2, TRMT5, NUSAP1, AIMP1, CRYAA, FAM111A, AAMDC, CCHCR1, MRPL42, SLC1A5, SLC26A1, NFYA, AP3B1, REEP4, PNRC1, ZNF805, ACKR4, CREM, PGLYRP1, DDX42, RP2, AKT1,
SIVA1, TMEM14EP, ZNF17, DRC10, SMC2, STT3A, SLC39A6, SNAPC1, WDR72, LOC643085, ALG8, HACD4, ACYP1, SPCS2, MRPL39, DYNAP, SCHIP1, ANK2, BRCA2, KRI1, SSR1, SDHAF2, COQ7, RANBP3L, HINT2,
GPBP1, CCND2, ITGAE, CCNB2, ZNF253, AFM, KIF18B, HMGN2P46, ADAM32, RBM23, TMEM258, ADA, SPC24, MAML3, TICRR, SEPTIN2, LINC01547, NOLC1, JUND
